CDKL2 (cyclin dependent kinase like 2)
Homo sapiens, KEA3, GTEx.coexp library

Content: genes co-expressed with the kinase across GTEx samples

Co-expressed genes (300):
ABCA17P, ABCB9, ACRV1, ADAD1, ADAM18, ADAM2, ADAM30, AGBL5, AK8, AMZ2, ANKRD18DP, ANKRD19P, ANKRD30BL, ANKRD42, ANKRD45, ANKRD7, AP2B1, AP3M2, ARHGAP33, ARHGAP35, ARL6, ARMC3, AZIN2, B9D1, BAP1,
BRD8, BRDT, BSCL2, BSN-DT, C11orf97, C16orf46, C16orf96, C1orf94, CALM2, CASC2, CATSPERE, CATSPERG, CATSPERT, CCDC110, CCDC136, CCDC157, CCDC158, CCDC180, CCDC181, CCDC34, CCDC42, CCDC62, CCDC74B, CCDC83, CCDC87,
CCDC91, CCNA1, CCNY, CENPS, CEP70, CFAP107, CFAP184, CFAP206, CFAP210, CFAP221, CFAP36, CFAP53, CFAP99, CHCHD6, CIBAR1, CIMIP6, CNNM1, COPRS, CRACD, CSMD1, CSRNP2, CT62, CT75, CYP51A1-AS1, DAW1,
DBIL5P, DCC, DDX25, DEUP1, DHX30, DNAAF8, DNAI7, DNAJC18, DNAL4, DNALI1, DOC2A, DOCK3, DPCD, DPY19L2P4, DRC10, DRC2, DRC5, DYNLRB2, DZANK1, DZIP1, DZIP3, EFCAB10, EFCAB5, EFCAB6, EIF4G3,
EPHA6, ERICH3, EVI5L, F11-AS1, FAM135B, FAM169A, FAM181A, FAM184A, FAM216A, FAM229B, FANK1, FBXO15, FER1L6-AS2, GALNTL5, GAS2L1P2, GDPD1, GK2, GKAP1, GLIPR1L2, GNL1, GPR137, GRIK5, GRK4, GUCA1A, HDGFL1,
HEATR4, HIPK4, HSF5, HSPA4L, IBA57-DT, IFT122, IFT22, IFT38, IFT88, IQCE, IQCH, IQUB, JHY, KHDRBS3, KIF9, KLHDC3, KLHDC9, LCA5L, LDHC, LEKR1, LIAT1, LIN28B, LINC01539, LINC01649, LINC01664,
LINC02125, LINC02263, LINC02395, LINC02610, LMLN, LMNTD1, LNP1, LRRC27, LRRC36, LRRC37A3, LRRC37A6P, LRRC73, LRRC9, LRTOMT, LZTFL1, MAEL, MARCHF11, MDH1B, MEIG1, MFF, MIMT1, MIR3976HG, MIR4300HG, MIR9-3HG, MNS1,
MORC2-AS1, MORF4L1, MORN2, MROH2B, MROH7, MYT1L-AS1, NEK4, NME5, NOL4, NRAV, NUP210L, ODAD2, ODAD4, OSCP1, PABPC3, PAFAH1B1, PAPOLB, PDHA2, PDXK, PDZD9, PIAS2, PIERCE1, PIH1D2, PLCH1, PNMA1,
PPEF1, PPIL6, PPM1E, PPP1R2B, PPP1R42, PPP1R7, PPP3R2, PRC1-AS1, PRKCZ, PROSER2-AS1, PRPS1L1, PRR19, PRRC2A, PTDSS2, PWRN1, PWWP3A, QRICH2, RAB11FIP5, RETREG2, RFX4, RND2, RNF113B, RNF157-AS1, RNFT2, ROCK1P1,
ROPN1B, RSPH6A, SAMD15, SBF1, SCAND3, SENP2, SEPTIN12, SHANK2-AS1, SLC9B1, SLC9C2, SLCO6A1, SPA17, SPACA9, SPAG6, SPATA16, SPATA17, SPATA33, SPATA4, SPATA7, SPATS1, SPMIP6, SRPK2, SRSF12, SSX2IP, STKLD1,
STPG1, SUGP2, SYCE1, SYN3, SYP-AS1, SYT16, TBC1D26, TBPL1, TDRD6, TDRKH, TEKT3, TEX26, TLCD3B, TLE4, TMEM191C, TMEM232, TMPRSS12, TPD52L3, TPGS2, TRIM17, TRIM36, TRIM37, TSGA10, TSGA10IP, TSNAXIP1,
TSPYL5, TTBK2, TTC21A, TTC23L, TTC29, TTLL13, TTLL5, UBE2N, ULK2, USP44, WASF1, WDR48, WDR87, WDR93, WDR97, YPEL1, ZC2HC1C, ZFHX2, ZMYND12, ZNF233, ZNF571-AS1, ZNF610, ZNF793-AS1, ZNF821, ZPBP
